GO term: centriolar satellite
Species: Caenorhabditis elegans
Database: Gene Ontology annotations
Description: A small (70-100 nm) cytoplasmic granule that contains a number of centrosomal proteins; centriolar satellites traffic toward microtubule minus ends and are enriched near the centrosome.
Identifier: GO:0034451
Parent terms: is a cellular anatomical structure; part of centrosome
Aspect: cellular component
Evidence codes: IBA biological aspect of ancestor; IEA electronic annotation

Genes annotated directly (2):
- bbs-5 (BBSome complex member bbs-5): located in, IEA
- wdr-62 (Cep57 centrosome microtubule-binding domain-containing protein;Protein kinase domain-containing protein;WD Repeat protein;WD_REPEATS_REGION domain-containing protein): is active in, IBA
